Gene set: autophagosome membrane (GO:0000421)
Species: Danio rerio
Database: FishEnrichr library GO Cellular Component 2018
Set type: genes annotated to a Gene Ontology cellular component

Genes (18):
atg16l1 wdr81 map1lc3cl zgc:92606 tecpr1a map1lc3c map1lc3a stx17 si:ch211-251f6 atg16l2 tecpr1b gabarapb map1lc3b gabarapl2 si:ch1073-143l10 zgc:173443 gabarapa zgc:136254
